Kinase: SGK3 (serum/glucocorticoid regulated kinase family member 3)
Species: Homo sapiens
Database: KEA3, PhosphoSitePlus 2021 library
Content: substrates from PhosphoSitePlus

Substrates (3):
- GSK3B (glycogen synthase kinase 3 beta)
- FLII (FLII actin remodeling protein)
- ITCH (itchy E3 ubiquitin protein ligase)
